# LASMIDITAN

Organism: Homo sapiens
Source: Probes & Drugs

Targets (9):
- HTR1F (5-hydroxytryptamine receptor 1F): agonist; biochemical pActivity 8.7; cellular pActivity 7.06; drug target
- HTR1E (5-hydroxytryptamine receptor 1E): biochemical pActivity 6.9
- DRD5 (dopamine receptor D5): biochemical pActivity 6.6
- CHRM5 (cholinergic receptor muscarinic 5): biochemical pActivity 6.2
- TMEM97 (transmembrane protein 97): biochemical pActivity 6.74
- HTR7 (5-hydroxytryptamine receptor 7): biochemical pActivity 5.27
- HTR1D (5-hydroxytryptamine receptor 1D): biochemical pActivity 6.06
- OPRK1 (opioid receptor kappa 1): biochemical pActivity 6.45
- SIGMAR1 (sigma receptor chaperone 1): biochemical pActivity 5.5
